Organism: Homo sapiens
Source: ChEA3 tissue library, heart
Content: genes co-expressed with the factor in samples of this tissue

Co-expressed genes (300):
THSD7A, FTH1P3, R3HDM2P1, HHIP, PRR13P5, PLA2G7, HNRNPA1P10, AC083873.4, RPL29P11, TNFSF18, HNRNPA1P50, STYK1, RPL23AP95, RP11-36C20.1, RPS23P8, HNRNPA1P16, SUMO2P1, RP11-111F16.2, RPL17P43, RPS26P47, RPL17P33, RP11-548K12.1, RPL21P28, HNRNPA3P10, EIF4EP2,
RPL12P2, IL6STP1, RP11-558O12.1, RP11-92K2.2, SERBP1P1, BMX, CYCSP45, RPSAP45, SNRPEP6, RP11-460N11.2, RP11-340I6.6, FREM3, HNRNPA1P63, PPIAP11, RP11-84H6.1, AC073109.2, GOLGA6L2, HNRNPA1P25, RP11-447H19.3, RGPD4, PRB1, HNRNPA1P42, GLRA3, RPL21P120, RP4-775C13.1,
ZNF962P, RP11-20O24.4, THAP12P3, ST13P19, ZNF355P, SETP4, AC005480.1, BCAP31P1, RP11-367G18.2, MUC15, RPL26P19, MTND1P36, BLZF2P, AC002310.17, MTCO2P15, RP1-169K13.3, GS1-44D20.1, MOBP, NPM1P48, AC108868.3, CACYBPP2, GS1-257G1.1, RPL5P9, RPS3AP6, RPS3AP5,
RP11-38C17.1, RPL7P44, RPL9P7, RPL9P32, VPS35P1, RP5-1053E7.3, RP11-512F24.1, EIF1AXP1, AC083862.6, RPL7AP6, ESM1, EEF1A1P22, APOOP5, RP11-777J24.1, CXADRP2, RP11-134K13.2, RHEBP2, RPL17P44, NPM1P5, RP11-874G11.1, CYLC2, NHP2P2, KRT8P18, AC009487.6, HNRNPA1P36,
RPL15P20, ARB2BP, HNRNPA1P67, LIPF, HNRNPA3P11, HSPD1P10, AC020983.5, CTB-134H23.2, SSX5, RP11-19G24.1, MTCYBP3, WDR82P1, RPSAP55, RP11-305B6.1, CTD-2192J16.15, EDN1, RPL12P42, MTND2P26, HAUS6P3, AC078899.1, RP11-751L19.1, RP11-183G22.1, RP11-57B24.1, RPL5P3, AC015688.3,
MTND4P23, GAPDHP59, SPATA2P1, TACSTD2, LPCAT2, RP11-90H3.1, RP11-106E7.1, RP11-140L24.4, RP11-700P18.1, AP000281.1, AC007790.4, FOSL1P1, AC104297.1, OR4A7P, PSMC1P2, CAP1P2, SPMIP3, RPS3AP40, MTATP6P15, HMGB1P44, CD9, GAPDHP73, MTCO1P24, SETP22, RP11-206F17.2,
RP4-814D15.2, ZNF705G, MTCO1P40, DPRXP1, RPL7P18, EEF1A1P19, RP11-170N16.2, RP11-671E7.1, LL0XNC01-39B3.1, BNIP3P4, CFAP126, GLCE, KCTD9P5, TNRC18P1, HSPA8P16, YBX1P4, MTCYBP32, AL135787.1, RP11-778D9.4, EEF1A1P13, RP11-173A8.2, RPS27AP1, RPL3P10, FAM124B, RP11-778J16.2,
XPOTP1, PPIAP6, TMX2-CTNND1, PITPNM3, MTND5P25, ERVFRD-3, PAX5, CBX3P1, ADGRG4, OLA1P1, RP1-232L22__B.1, C1GALT1P2, EEF1A1P8, CHTF8P1, RP11-534L20.4, L34079.2, RP11-20I23.1, METTL15P3, RPEP1, POTEJ, RP11-701I24.1, RP11-157L3.11, RP11-529F4.1, ART4, AC004980.10,
RPL23AP35, DYNC1I2P1, ZNF702P, MC2R, OR7E2P, TIGIT, OR4A1P, GRAMD1C, OR7E128P, RP11-18M17.1, ATP1B3P1, SPDYE17, PRAMEF1, EIF5P1, RHOJ, RPL3P9, RP11-3D23.1, RP11-307L3.2, H4C12, RP11-25H11.1, CTC-451P13.1, NPM1P39, PLEKHG7, RP11-1134I14.2, TNP2,
EIF4A1P2, MMEL1, KCNMB3P1, SEPTIN14P12, ADAM1A, POM121L14P, FAM180B, ADGRL4, RAD51L3-RFFL, RP11-488L18.1, RP11-136F16.2, NXPE4, YWHAZP5, NOL8P1, RP11-318A15.7, RP11-342F17.1, HNRNPA1P4, CTA-85E5.6, MAPRE1P1, VDAC1P11, EIF4BP8, RP11-241J12.3, RP11-451F14.1, RPS17P13, CTC-448F2.3,
RP11-435F17.3, MYL6P5, RAC1P2, PRB4, HMGB3P10, RP11-819M15.1, RP11-775J23.2, SCOCP1, HNRNPA1P21, ANXA2P2, CTD-2325A15.3, FLRT2, DRC5, RP11-548K12.10, RPSAP8, AC125238.2, OR2A14, UPF3AP1, LA16C-3G11.7, RP11-262M14.2, RP11-1109M24.14, HNRNPA3P12, RP5-933K21.2, RP11-298A10.1, SEPTIN4,
SUMO1P3, FAM169BP, RP11-529G21.3, AC016894.1, ZBTB8OSP1, MTND6P2, RPL7P52, RP11-754I20.3, RP11-85G20.1, DDX18P5, YWHAEP5, LRRC70, RP11-734J24.1, SULT1E1, TAS2R9, RPS4XP2, RP11-203F10.6, RPSAP76, RP4-592A1.2, CABLES1, RCN1P1, HTR5BP, NPM1P21, RPSAP6, HOXB13

Transcription factor: L3MBTL3 (L3MBTL histone methyl-lysine binding protein 3)
